Structure: accessory nerve spinal component
Species: Mus musculus
Database: Alliance of Genome Resources curated wild-type expression
Identifier: EMAPA:17267
Parent terms: part of accessory nerve
Aspect: anatomical structure

Genes expressed here (2):
- Cntn2 (contactin 2): (TS19, immunohistochemistry) PMID:8089271
- Nefm (neurofilament, medium polypeptide): (TS19, immunohistochemistry) PMID:15899870
